Organism: Homo sapiens
Source: miEAA, NPInter mature

microRNAs (2):
- hsa-miR-361-3p
- hsa-miR-505-3p

microRNA set: TP53BP1
